# WP615 Senescence and Autophagy

Organism: Homo sapiens
Source: miEAA, miRWalk Pathways mature

microRNAs (227):
hsa-miR-130b-3p, hsa-miR-29b-3p, hsa-miR-143-3p, hsa-miR-3929, hsa-miR-590-3p, hsa-miR-93-5p, hsa-miR-16-5p, hsa-let-7e-5p, hsa-miR-155-5p, hsa-miR-331-3p, hsa-miR-99a-5p, hsa-miR-515-3p, hsa-let-7a-5p, hsa-miR-30a-5p, hsa-miR-25-3p, hsa-miR-362-3p, hsa-miR-136-5p, hsa-miR-93-3p, hsa-miR-19b-3p, hsa-miR-34b-5p, hsa-miR-519d-3p, hsa-miR-339-5p, hsa-miR-877-3p, hsa-miR-345-5p, hsa-miR-519b-3p,
hsa-miR-455-3p, hsa-miR-92b-3p, hsa-miR-520h, hsa-miR-375-3p, hsa-miR-138-5p, hsa-miR-34c-5p, hsa-miR-24-2-5p, hsa-miR-148b-3p, hsa-miR-520a-3p, hsa-miR-30d-5p, hsa-miR-124-3p, hsa-miR-199a-5p, hsa-miR-296-5p, hsa-miR-18a-5p, hsa-miR-615-3p, hsa-miR-212-3p, hsa-miR-302a-3p, hsa-miR-205-5p, hsa-miR-1260b, hsa-miR-675-5p, hsa-miR-654-3p, hsa-miR-374b-5p, hsa-miR-31-5p, hsa-miR-182-5p, hsa-miR-196a-5p,
hsa-miR-19a-3p, hsa-miR-214-3p, hsa-miR-133b, hsa-miR-216a-5p, hsa-miR-183-5p, hsa-miR-18b-5p, hsa-miR-335-5p, hsa-miR-24-3p, hsa-miR-622, hsa-miR-140-5p, hsa-miR-195-5p, hsa-miR-208a-3p, hsa-miR-302b-3p, hsa-miR-145-5p, hsa-miR-301a-3p, hsa-miR-34b-3p, hsa-miR-378a-5p, hsa-miR-149-5p, hsa-miR-192-5p, hsa-miR-128-3p, hsa-miR-199a-3p, hsa-miR-373-3p, hsa-miR-194-5p, hsa-let-7b-5p, hsa-miR-519e-3p,
hsa-miR-181d-5p, hsa-miR-1226-3p, hsa-miR-133a-3p, hsa-miR-380-5p, hsa-miR-33a-5p, hsa-miR-30c-5p, hsa-miR-520b-3p, hsa-miR-342-3p, hsa-miR-423-5p, hsa-miR-605-5p, hsa-miR-200b-3p, hsa-miR-23b-3p, hsa-miR-365a-3p, hsa-miR-29c-3p, hsa-miR-662, hsa-miR-10b-5p, hsa-miR-9-5p, hsa-miR-320b, hsa-miR-483-3p, hsa-miR-146b-5p, hsa-miR-185-5p, hsa-miR-766-3p, hsa-miR-519c-3p, hsa-miR-203a-3p, hsa-miR-299-5p,
hsa-miR-215-5p, hsa-miR-409-3p, hsa-miR-17-5p, hsa-miR-941, hsa-miR-22-3p, hsa-miR-148a-3p, hsa-let-7g-5p, hsa-miR-657, hsa-miR-186-5p, hsa-miR-320a-3p, hsa-miR-503-5p, hsa-miR-612, hsa-mir-106b, hsa-miR-141-3p, hsa-miR-23a-3p, hsa-miR-505-5p, hsa-miR-152-3p, hsa-miR-28-5p, hsa-miR-217-5p, hsa-mir-328, hsa-miR-1-3p, hsa-miR-218-5p, hsa-miR-193a-3p, hsa-miR-330-3p, hsa-miR-708-5p,
hsa-miR-224-5p, hsa-miR-429, hsa-miR-126-3p, hsa-miR-383-5p, hsa-miR-363-3p, hsa-miR-181b-5p, hsa-mir-520c, hsa-miR-484, hsa-miR-1229-3p, hsa-miR-200c-3p, hsa-let-7d-5p, hsa-miR-7-5p, hsa-miR-27a-3p, hsa-miR-204-5p, hsa-miR-608, hsa-miR-222-3p, hsa-miR-1227-3p, hsa-miR-132-3p, hsa-miR-1301-3p, hsa-miR-34a-5p, hsa-miR-630, hsa-miR-639, hsa-miR-21-5p, hsa-miR-125b-5p, hsa-miR-572,
hsa-miR-376c-3p, hsa-miR-494-3p, hsa-miR-15b-5p, hsa-miR-324-5p, hsa-miR-96-5p, hsa-miR-100-5p, hsa-miR-298, hsa-miR-221-3p, hsa-miR-26a-5p, hsa-miR-144-3p, hsa-miR-20b-5p, hsa-miR-92a-3p, hsa-miR-181a-5p, hsa-miR-18a-3p, hsa-miR-296-3p, hsa-miR-223-3p, hsa-miR-485-5p, hsa-miR-378a-3p, hsa-miR-942-5p, hsa-miR-98-5p, hsa-miR-26b-5p, hsa-miR-423-3p, hsa-miR-208b-3p, hsa-miR-32-5p, hsa-miR-153-3p,
hsa-miR-320c, hsa-miR-193b-3p, hsa-miR-449a, hsa-miR-451a, hsa-miR-146a-5p, hsa-miR-424-5p, hsa-miR-122-5p, hsa-miR-20a-5p, hsa-miR-10a-5p, hsa-miR-196b-5p, hsa-miR-877-5p, hsa-miR-107, hsa-miR-106a-5p, hsa-miR-372-3p, hsa-miR-519a-3p, hsa-miR-29a-3p, hsa-miR-103a-3p, hsa-miR-425-5p, hsa-miR-190a-5p, hsa-miR-188-3p, hsa-miR-101-3p, hsa-let-7f-5p, hsa-miR-1285-3p, hsa-miR-454-3p, hsa-miR-200a-3p,
hsa-miR-497-5p, hsa-miR-139-5p, hsa-miR-520c-3p, hsa-miR-106b-5p, hsa-miR-149-3p, hsa-miR-125a-5p, hsa-mir-106a, hsa-miR-769-5p, hsa-miR-328-3p, hsa-miR-150-5p, hsa-miR-744-5p, hsa-miR-633, hsa-miR-181c-5p, hsa-miR-191-5p, hsa-miR-421, hsa-miR-106b-3p, hsa-miR-671-5p, hsa-miR-15a-5p, hsa-miR-30b-5p, hsa-miR-504-5p, hsa-miR-324-3p, hsa-miR-376a-3p, hsa-miR-99b-5p, hsa-miR-4326, hsa-miR-30a-3p,
hsa-miR-130a-3p, hsa-miR-31-3p
